Organism: Homo sapiens
Source: Harmonizome dataset DisGeNET Gene-Disease Associations
Set type: disease
Association: gene-disease associations curated from genetic association studies
Measurement: genetic association by data aggregation from genome-wide association and other genetic association studies

Genes (156):
ADAT3 ADIPOQ ADNP AGPAT2 AIP AKNA AKT3 ALB ALMS1 AMN APOE AR ARNT2 BMP2 BPTF BSCL2 BTK CAV1 CAVIN1 CD34 CDKN1C CELSR2 CGA CGB3 CGB5
CGB8 CHD7 CLCN5 CLCNKB COG4 CREB1 CRP CYCS CYP19A1 DCAF17 EGFR EIF2S3 FANCI FBRS FBXO8 FLNB FOS FSD1 FSD1L GCG GCH1 GH1 GHR GHRH GHRHR
GHSR GLI2 GLI3 GMNN GNAS GNRH1 GPR101 GPR161 HERC2 HESX1 HGH1 HLCS HP HRAS IARS2 IFT172 IGF1 IGF2 IGFALS IGFBP3 IGSF1 IL1A JAK2 KATNIP KCNQ1
KDM6A KIAA0753 KMT2A KMT2D LDLR LEP LEPR LHX3 LHX4 LMNA LPL MAGEL2 MARS2 MKRN3 MSTO1 NDN NFKB2 NPAP1 NR3C1 OTX2 PAX6 PCSK1 PDE4D PHEX PIK3CA
PITX2 PNPLA6 POLE POLG POLR3A POMC POU1F1 POU3F4 PPARG PPP1CB PREPL PRKAR1A PRL PROKR2 PROP1 PTH PUF60 RBM28 REN RETN RFWD3 RNPC3 SDS SEMA3E SHH
SHOX SIN3A SLC20A1 SLC29A3 SLC6A3 SLC7A7 SMC1A SNRPN SOCS2 SOD1 SOX2 SOX3 SRD5A3 SST STAT5A STAT5B STX16 TBCE TBX2 TBX3 TBX5 TH THOC2 TMEM67 TP63
TRPS1 VDR VPS13B WASHC5 XYLT1 ZNF711

Gene set: Isolated Somatotropin Deficiency
Link: https://www.disgenet.org/browser/0/1/0/C3714796
